Disease: benign familial hematuria
Species: Danio rerio
Database: Alliance of Genome Resources disease annotations
Description: A urinary system disease characterized by the presence of blood in the urine, thinning of the glomerular basement membrane and normal renal function that has material basis in heterozygous mutation in the COL4A3 gene or the COL4A4 gene on chromosome 2q36.3.
Identifier: DOID:0111365
Synonyms: BFH; familial hematuria; MICROSCOPIC HEMATURIA; Thin-Basement-Membrane Nephropathy; thin membrane nephropathy; TMN
Parent terms: is a autosomal dominant disease; is a Hematuria
Evidence codes: IEA electronic annotation

Associated genes (2):
- col4a4 (collagen, type IV, alpha 4): implicated via orthology, IEA based on COL4A4 (Hsa)
- col4a3 (collagen, type IV, alpha 3): implicated via orthology, IEA based on COL4A3 (Hsa)
